Phenotype: adult fruitless aSP-b (male) neuron
Species: Drosophila melanogaster
Database: FlyBase phenotype annotations (phenotypic class, or the anatomical structure affected)
Description: Adult male fruitless neuron that develops from neuroblast SMPad2 (Ito et al., 2013; Yu et al., 2013). There are approximately 15 of these cells per hemisphere, with their somas in the pars intercerebralis (Lee et al., 2000; Cachero et al., 2010).
Identifier: FBbt:00110597
Synonyms: adult male fruitless aSP1 neuron; male aSP-b neuron; male fru-aSP1 neuron
Parent terms: is a adult fruitless aSP-b neuron; part of male organism

Genes whose perturbation gives this phenotype (1):
- fru (fruitless): fru<F> PMID:24440391
